# PMC3092273__F1

Organism: Homo sapiens
Source: Harmonizome dataset PFOCR Pathway Figure Associations 2023
Set type: pathway

Complementary signaling pathways activated in human cancer cells (Pathway Figure Optical Character Recognition, )

Genes (9):
IGF1, MTOR, MYC, PDK1, PLD1, PTEN, RHEB, TSC1, TSC2

Study: PMC3092273
Link: https://pfocr.wikipathways.org/figures/PMC3092273__F1.html
